vesicle tethering complex
Gallus gallus, Gene Ontology annotations

Any protein complex that plays a role in vesicle tethering.

Identifier: GO:0099023
Parent terms: is a protein-containing complex
Child terms with annotated genes: exocyst (16); GARP complex (3); COG complex (10); TRAPP complex (11); HOPS complex (10); CORVET complex (7); Dsl1/NZR complex (3)
Aspect: cellular component
Evidence codes: IEA electronic annotation

Genes annotated directly (2):
- VPS33B (VPS33B late endosome and lysosome associated): part of, IEA
- VPS16 (VPS16 core subunit of CORVET and HOPS complexes): part of, IEA

Further genes annotated to more specific terms (53):
AKTIP, CDC42, COG1, COG2, COG3, COG4, COG5, COG6, COG7, EXOC1, EXOC2, EXOC3, EXOC3L, EXOC3L1, EXOC3L4, EXOC4, EXOC5, EXOC6, EXOC6B, EXOC7, EXOC8, GCOG8, HOOK1, HOOK3, LOC422308,
NBAS, RAB10, RINT1, SH3BP1, STX17, TGFBRAP1, TMEM115, TNFAIP2, TRAPPC10, TRAPPC11, TRAPPC12, TRAPPC13, TRAPPC2, TRAPPC2L, TRAPPC3, TRAPPC3L, TRAPPC4, TRAPPC5, TRAPPC8, VPS11, VPS18, VPS33A, VPS41, VPS51, VPS53,
VPS54, VPS8, ZW10
